# tcpobop CTD 00001345

Organism: Homo sapiens
Source: Enrichr library DSigDB
Set type: genes related to a drug: targets, kinase assay hits, perturbation signatures and literature links
Resource: http://tanlab.ucdenver.edu/DSigDB/DSigDBv1.0/

Genes (14):
CRHBP, CRHR2, CYP1A2, CYP2B6, CYP3A4, ESR1, HNF4A, MRGPRX1, NCOA1, NCOA6, NR1I2, NR1I3, RXRA, UGT2B7
